GO term: histone deacetylase activity, NAD-dependent
Species: Xenopus tropicalis
Database: Gene Ontology annotations
Description: Catalysis of the reaction: N(6)-acetyl-L-lysyl-[histone] + NAD+ + H2O = L-lysyl-[protein] + 2''-O-acetyl-ADP-D-ribose + nicotinamide. This reaction transfers an acetyl group from a histone to NAD, producing nicotinamide.
Identifier: GO:0017136
Synonyms: NAD-dependent histone deacetylase activity; NAD-dependent histone lysine deacetylase activity
Parent terms: is a histone deacetylase activity; is a NAD-dependent protein lysine deacetylase activity
Child terms with annotated genes: histone H3K14 deacetylase activity, NAD-dependent (1); histone H3K9 deacetylase activity, NAD-dependent (2); histone H4K16 deacetylase activity, NAD-dependent (1); histone H3K18 deacetylase activity, NAD-dependent (1); histone H3K56 deacetylase activity, NAD-dependent (1)
Aspect: molecular function
Evidence codes: IBA biological aspect of ancestor; IEA electronic annotation

Genes annotated directly (3):
- sirt2 (sirtuin 2): enables, IEA; IBA
- sirt3 (sirtuin 3): enables, IBA
- sirt3.2 (sirtuin (silent mating type information regulation 2 homolog) 3, gene 2): enables, IBA

Further genes annotated to more specific terms (3):
- sirt6 (sirtuin 6)
- sirt7 (sirtuin 7)
- sirt1 (sirtuin 1)
